glucose 6-phosphate metabolic process
Bos taurus, Gene Ontology annotations

The chemical reactions and pathways involving glucose 6-phosphate, a monophosphorylated derivative of glucose with the phosphate group attached to C-6.

Identifier: GO:0051156
Synonyms: glucose 6-phosphate metabolism
Parent terms: is a organophosphate metabolic process; is a carbohydrate derivative metabolic process
Child terms with annotated genes: pentose-phosphate shunt (10)
Aspect: biological process
Evidence codes: IBA biological aspect of ancestor; IEA electronic annotation; ISS sequence or structural similarity

Genes annotated directly (7):
- G6PD (glucose-6-phosphate dehydrogenase): involved in, IEA
- GPI (glucose-6-phosphate isomerase): involved in, ISS; IBA; IEA
- HKDC1 (hexokinase domain containing 1): involved in, IBA
- HK1 (hexokinase 1): involved in, IBA; ISS
- HK2 (hexokinase 2): involved in, IEA
- HK3 (hexokinase 3): involved in, IBA
- GCK (glucokinase): involved in, IEA

Further genes annotated to more specific terms (9):
- PGD (phosphogluconate dehydrogenase)
- PGLS (6-phosphogluconolactonase)
- RBKS (ribokinase)
- RPE (ribulose-5-phosphate-3-epimerase)
- RPIA (ribose 5-phosphate isomerase A)
- SHPK (sedoheptulokinase)
- SPSB1 (splA/ryanodine receptor domain and SOCS box containing 1)
- TALDO1 (transaldolase 1)
- TKT (transketolase)
